Organism: Homo sapiens
Source: DSigDB
Evidence: ChEMBL activity

Targets (11):
- ATM (ATM serine/threonine kinase)
- CYP1A2 (cytochrome P450 family 1 subfamily A member 2)
- CHEK1 (checkpoint kinase 1)
- TOP2B (DNA topoisomerase II beta)
- MAPK3 (mitogen-activated protein kinase 3)
- CYP3A4 (cytochrome P450 family 3 subfamily A member 4)
- CYP2C9 (cytochrome P450 family 2 subfamily C member 9)
- CYP2C19 (cytochrome P450 family 2 subfamily C member 19)
- CYP2D6 (cytochrome P450 family 2 subfamily D member 6 (gene/pseudogene))
- MAPK1 (mitogen-activated protein kinase 1)
- TOP2A (DNA topoisomerase II alpha)

Compound: etoposide
